# BHLHA9 (basic helix-loop-helix family member a9)

Organism: Homo sapiens
Source: ChEA3 tissue library, muscle
Content: genes co-expressed with the factor in samples of this tissue

Co-expressed genes (300):
SURF6P1 BNIP3P23 RXFP1 GKN2 GKN1 HRCT1 SCARF2 TRAV33 CDIPT TRAV39 SDR42E1P1 FKBP8 MAPK11 MGAT4B SLC39A3 PPP1R12C MXD4 TMEM35A RP11-77P16.3 B3GALT4 TMEM129 PNMA8B EVA1B TP53I13 RP11-130N24.2
TMEM115 SDF4 ASPHD1 SMPD1 ANKRD53 SSH3 NKX6-1 IKBKG FOXF2 SGSH SULT1D1P RAB3IL1 GPR108 ARMC7 SOCS1 TBX2 RP11-218D6.3 TCF21 ABHD17A PEPD TRADD LRP3 MCOLN1 PGM5P4 RPS6KA4
ZDHHC1 TRAPPC1 CCDC102A UBE2J2 CDC42EP5 TNFSF12 NTF3 C8orf82 IL15RA RABEP2 RP11-305F5.2 LRRC24 C1orf122 BMP4 SPON2 CAPN1 TREML3P GDF10 ATP6V0CP3 ANTKMT RPUSD1 CTD-2139B15.1 GJD3 NUCB1 WFS1
NADK CORO1B LRFN3 RP4-798A17.5 TMEM240 RANBP3 PIK3R2 COPE RP11-529A4.7 MOSPD3 RP11-219H23.1 MAN2B1 FNDC4 PIP5K1C PSAP CLCN7 ENKD1 MRGPRF CTXN1 CACNB3 NR2F1 AC011998.2 TRIP6 IRX2-DT GRK5
AP2A1 BASP1 AMDHD2 RABAC1 LTBP4 CAMK2N1 PLPPR2 GRINA HPS1 BBLN PGAP6 RHBDD3 CLDN23 TPGS1 SLC35B2 MAPK3 FAAP20 ZFYVE21 NME3 SLC45A1 LTO1P1 DDRGK1 DEAF1 QSOX1 FGFR1
HS1BP3 GRN LRP10 KRT8P34 RBM42 BAD GNB2 VPS9D1 SLC39A13 TIMP2 NUMBL RP11-566K19.11 TWSG1 RFNG CD81 GAS2L1 YIPF3 TMEM256-PLSCR3 PHETA1 GPSM1 RP4-771M4.2 ABC13-48559800H2.1 NHLRC4 TOR4A MMP2
RBCK1 SIRT6 EGLN2 TOR2A ETHE1 ZNF775 PDE6H LDOC1 JOSD2 MROH6 MTX1LP ZDHHC12 POLR2E GIPC1 ZFP36L2 PKN1 HHEX CCT8L2 SCAF1 GPR137 CHMP1A MEIS3P1 TADA3 CHST14 RMDN3
ZNF446 FCGRT RHOD C1S INAFM1 PLEKHO2 AP5Z1 SPSB2 PTCRA GNPTG SLC26A11 KIAA0930 SCYL1 PLPP3 ECE1 CDRT15P14 ZNF580 ZNF837 WIZ TNIP2 CYBA CDC42EP4 TBC1D10A BLOC1S4 FAM86GP
NAGPA DEF8 ATP6V0C NPDC1 CSNK1G2 SLC10A3 PGLS ZNF219 SMIM43 CREB3 NPR2 HMG20B CPLANE2 OSR2 SORBS3 RIN3 DDA1 CCDC107 RHOG SHKBP1 IL21 AKAIN1 FOXF1 XXCOS-LUCA11.5 RGS19
OGFR GU182357.6 ROR2 CIB1 CTB-50L17.10 G6PD ITPKC B3GALT6 CHEK2P5 TMEM238 ATN1 MGAT1 BSG C11orf68 HEBP1 ARSA ABHD8 RING1 MPG TRIR TRMT61A MMP24OS SSBP4 GPX4 RP11-365O16.1
ABCC1 WIPI2 CST3 ADAM15 ZDHHC20P1 PIGQ SCAND1 ELANE DGCR2 LRRC18 RECK ZDHHC7 DCTN2 TPRA1 ADM CCL1 ANXA11 SSTR1 IFNWP2 CAMK2N2 BDKRB2 FBXL15 HSPBP1 RTL8C SLC67A1-AS
OSBPL5 GLMP TWIST2 GJC2 GAS6 ADAM33 CYB5R3 TRAV36DV7 STARD3 ZGLP1 RARG EPAS1 NTN1 ODF1 ZNF414 CELA1 HIGD1AP11 RP1-172I22.1 BAX PCNPP4 TMEM198 RPL23AP84 F2RL2 TNFRSF1A NPM2
